Organism: Mus musculus
Source: Gene Ontology annotations
Aspect: molecular function
Evidence codes: IEA electronic annotation; ISO sequence orthology

Genes annotated directly (1):
- Folh1 (folate hydrolase 1): enables, IEA; ISO

GO term: Ac-Asp-Glu binding
Binding to Ac-Asp-Glu.
Identifier: GO:1904492
Parent terms: is a anion binding; is a oligopeptide binding
